PMC10363146-41598 2023 38681 MOESM1 ESM.pdf-358-CDK2 CDK2
Homo sapiens, Enrichr library Rummagene kinases

Study: PMC10363146
Set type: gene sets mined from supplementary tables of open-access papers
Resource: https://rummagene.com/

Genes (22):
- ANKRD1 (ankyrin repeat domain 1)
- ARHGAP22 (Rho GTPase activating protein 22)
- CLEC14A (C-type lectin domain containing 14A)
- EMC2 (ER membrane protein complex subunit 2)
- FLNC (filamin C)
- FOSL2 (FOS like 2, AP-1 transcription factor subunit)
- HAPLN3 (hyaluronan and proteoglycan link protein 3)
- HBEGF (heparin binding EGF like growth factor)
- HLA-DOA (major histocompatibility complex, class II, DO alpha)
- HLA-DRA (major histocompatibility complex, class II, DR alpha)
- HPD (4-hydroxyphenylpyruvate dioxygenase)
- IRF1 (interferon regulatory factor 1)
- KLF10 (KLF transcription factor 10)
- MFSD2A (MFSD2 lysolipid transporter A, lysophospholipid)
- NOS3 (nitric oxide synthase 3)
- OXTR (oxytocin receptor)
- PPRC1 (PPARG related coactivator 1)
- RPGR (retinitis pigmentosa GTPase regulator)
- RPS12 (ribosomal protein S12)
- RUBCNL (rubicon like autophagy enhancer)
- SLC25A32 (solute carrier family 25 member 32)
- TP63 (tumor protein p63)
